Curated Gene Ontology annotations of one organism
Evidence codes: EXP inferred from experiment

extracellular region (cellular component, GO:0005576)
- P0DM13 (Mu-theraphotoxin-Pn3b): located in, EXP PMID:28106092
- P0DM12 (Mu-theraphotoxin-Pn3a): located in, EXP PMID:28106092

Organism: Pamphobeteus nigricolor
